# nuclear type mitochondrial complex I deficiency 19

Organism: Drosophila melanogaster
Source: Alliance of Genome Resources disease annotations
Evidence codes: IEA electronic annotation

A nuclear type mitochondrial complex I deficiency that has material basis in homozygous or compound heterozygous mutation in the FOXRED1 gene on chromosome 11q24.2.

Associated genes (2):
- l(2)37Bb (lethal (2) 37Bb): implicated via orthology, IEA based on FOXRED1 (Hsa)
- CG3270 (uncharacterized protein): implicated via orthology, IEA based on FOXRED1 (Hsa)

Identifier: DOID:0112085
Synonyms: FOXRED1-RELATED CONDITION; FOXRED1-RELATED DISORDERS; MC1DN19
Parent terms: is a autosomal recessive disease; is a nuclear type mitochondrial complex I deficiency
